GO term: neurotransmitter receptor transport to postsynaptic membrane
Species: Homo sapiens
Database: Gene Ontology annotations
Description: The directed movement of neurotransmitter receptor to the postsynaptic membrane in transport vesicles.
Identifier: GO:0098969
Parent terms: is a receptor localization to synapse; is a neurotransmitter receptor transport to plasma membrane; is a regulation of postsynaptic membrane neurotransmitter receptor levels; is a protein localization to postsynaptic membrane; is a establishment of protein localization to postsynaptic membrane
Child terms with annotated genes: neurotransmitter receptor transport, endosome to postsynaptic membrane (8); exocytic insertion of neurotransmitter receptor to postsynaptic membrane (3)
Aspect: biological process
Evidence codes: IBA biological aspect of ancestor; IEA electronic annotation

Genes annotated directly (1):
- RAB8A (RAB8A, member RAS oncogene family): involved in, IBA; IEA

Further genes annotated to more specific terms (10):
LRRC7 VPS35 SCRIB SACM1L RAB11A NSG1 STX3 GRIP1 EXOC4 GRIP2
